Organism: Gallus gallus
Source: Gene Ontology annotations
Aspect: biological process
Evidence codes: IBA biological aspect of ancestor; IEA electronic annotation

Genes annotated directly (1):
- RNF207 (ring finger protein 207): involved in, IBA

Genes annotated directly: involved in, IEA (13):
LOC395944 EHD3 ADRA1B HCN4 NKX2-5 A0A8V0Z6Z5 CAV3 P2RX4 BMP10 CALM1 RYR2 ANK2 GJA5

Further genes annotated to more specific terms (23):
- ATP2A2 (ATPase sarcoplasmic/endoplasmic reticulum Ca2+ transporting 2)
- PKP2 (plakophilin 2)
- PLN (phospholamban)
- FGF13 (fibroblast growth factor 13)
- CACNA1C (calcium voltage-gated channel subunit alpha1 C)
- JUP (junction plakoglobin)
- CTNNA3 (catenin alpha 3)
- CASQ2 (calsequestrin 2)
- DSG2 (desmoglein 2)
- CLIC2 (chloride intracellular channel 2)
- GSTO2 (glutathione S-transferase omega 2)
- STC1 (stanniocalcin 1)
- DSP (desmoplakin)
- ATP1B1 (ATPase Na+/K+ transporting subunit beta 1)
- DMD (dystrophin)
- KCNQ1 (potassium voltage-gated channel subfamily Q member 1)
- AKAP9 (A-kinase anchoring protein 9)
- ZC3H12A (zinc finger CCCH-type containing 12A)
- DLG1 (discs large MAGUK scaffold protein 1)
- MYBPC3 (myosin binding protein C3)
- A0A8V0YDX3
- CAV1 (caveolin 1)
- FKBP1A (FK506 binding protein 1A)

GO term: regulation of cardiac muscle contraction
Any process that modulates the frequency, rate or extent of cardiac muscle contraction.
Identifier: GO:0055117
Parent terms: is a regulation of striated muscle contraction; is a regulation of heart contraction
Regulates: regulates cardiac muscle contraction
Child terms with annotated genes: regulation of cardiac muscle contraction by calcium ion signaling (11); negative regulation of cardiac muscle contraction (1); positive regulation of cardiac muscle contraction (1); regulation of cardiac muscle cell contraction (19)
